Organism: Homo sapiens
Source: ChEA3 tissue library, ovary
Content: genes co-expressed with the factor in samples of this tissue

Co-expressed genes (300):
CEP170 ZNF804A CCDC18 LRRCC1 BMS1P12 CENPE C8orf88 CKAP2 KIF20B BORA OBI1 CPAP BRCA2 MAP7D3 PDE6H SMC3 CENPF TRAJ22 UACA RANBP2 KIF18A RP11-578C11.2 MND1 WDHD1 IL1RAPL1
ANKRD26 RB1 RP11-241F15.1 OR7A10 ZEB1 NUF2 MTBP KRTAP15-1 TRBV25OR9-2 TPP2 OR8G2P HSPH1 IL31RA RESP18 LIM2 ZNF280C RP11-15J10.1 OR51J1 NPIPA2 BOD1L1 KIF14 BSPH1 RP11-170L3.6 SKA3 ASPM
TRDJ2 OR4P1P CYP2A13 KIF2A TRAJ56 CHD1 RP11-955H22.2 GOLGA4 TPR PBX3 HMMR CEP290 TRAV12-1 RP11-454P7.1 THOC1 COPB1 CCDC15 CEP152 SMC4 OR4A13P DIS3 GU182355.5 JMJD1C SATB2 NIN
RTN1 NUTM2HP ANLN OR10G9 B4GALT6 RUMY3 OR6C65 OR8H2 TOP2B NUP107 OR4C48P NUP58 TEX56P RP11-564D11.3 FBXO5 CLSPN CELA1 ZFC3H1 CWC27 ANAPC1 OR8K5 AC005488.11 IFNA17 ZNF519P3 RP4-576H24.2
DEFT1P RP11-812E19.5 FBXO30 IGHV3-36 ATG3 CEBPZ MIS18BP1 ZNF859P PLCB4 RP11-107C16.2 TRAV41 MTCYBP3 TRDJ3 OR6X1 NANOGP8 TLE4 TRAJ12 KIR2DL3 ITGB1P1 VWA8P1 RP13-228J13.5 PTPN12 LEO1 PPID KRTAP29-1
GS1-388B5.3 RP11-77K12.1 POM121L2 OR1F2P CT476828.11 CT476828.22 DEFB127 OR1F1 RNF17 TRAJ59 CFTRP1 WASHC2A QSER1 IGHV1OR16-3 SACS CHEK2P4 MYBL1 DEFB117 OR7E160P CTR9 F8A1 SPMIP4 NPIPA3 ATRX PDS5B
U2SURP PRRC2C AC018892.8 AHCTF1 OR8G3 SIGLEC28P RADX OR7E37P EIF5A2 CEP170P1 TRAV11 OR7E1P TRBV21OR9-2 TRAV7 OR5H6 CA5AP1 GGH RP11-483E23.9 VEPH1 GK2 AC009237.10 OR4K14 CFTRP3 SLMAP MTDH
OR8K3 GTF2H2C_2 OR10G2 RAD50 TRAV8-7 CNTD1 OR6M2P TRPC6P1 ZNHIT6 TRGJP1 ROCK1 OR4C4P OR10D4P KIF11 TRAJ20 CDX4 SMC2 RP11-252P18.1 TAS1R2 FAM74A3 PANX3 RP11-467L19.6 CCDC88A SPRY4 CEP57L1P1
RP11-756A22.7 C5orf47 RBL1 OR8U3 CH17-132F21.4 FNDC8 RP11-585F1.6 ERBIN FKBP6 EIF3A DEFB122 HMGB2 IL17F RP4-613B23.5 TOP2A SRFBP1 OR4C45 TRAJ6 FAP OR1D4 DRD3 OR51Q1 TRAJ26 CFTRP2 TRAV35
WDR75 IGHV3OR16-11 OR2L6P SPATA19 CEP55 HNRNPA3P5 RUMY4 KIR2DL5B RP11-56P9.4 TOPBP1 EDDM3B GPR33 AC108938.3 LINC00328-2P CSE1L VN1R6P SCLT1 NF1P9 ASAP1 INTS4P1 CNRIP1 OR2L3 SPINT5P SEPTIN7 NPIPB1P
PROSER1 GLYATL1P4 ITGB1BP2 NSFP1 OR7E129P OR4F6 ANKRD20A2P UMOD PIP4P2 KRTAP19-4 AC008834.2 LIN9 CCDC190 C5orf52 AC244489.1 DYNC2H1 CTB-56J15.1 CNTRL OR4C12 OR10G1P AC092651.1 TRIM55 ZGRF1 RGPD6 ANKRD18B
SNX2 HNRNPCL1 HMGN5 KIR2DL2 DZIP3 ROCK2 RP11-508N22.11 OR6C68 XXBAC-BPG299F13.16 BMS1 ASCC3 AC090094.1 KLHL20 CTD-3233P19.8 TRIM49B AC009237.13 VAMP7 RNF6 RP1-152L7.9 KRT39 KRTAP6-2 GJA10 SLC10A5 IFNA21 AP000648.3

Transcription factor: ETV1 (ETS variant transcription factor 1)
